Organism: Homo sapiens
Source: miEAA, GO Annotations indirect mature

microRNAs (24):
- hsa-miR-4438
- hsa-miR-143-3p
- hsa-miR-500b-3p
- hsa-miR-4708-5p
- hsa-miR-4770
- hsa-miR-6833-5p
- hsa-miR-92a-3p
- hsa-miR-200a-5p
- hsa-miR-3190-3p
- hsa-miR-335-5p
- hsa-miR-550b-3p
- hsa-miR-129-5p
- hsa-miR-6088
- hsa-miR-6807-5p
- hsa-miR-6504-3p
- hsa-miR-200b-5p
- hsa-miR-8082
- hsa-miR-3130-3p
- hsa-miR-8055
- hsa-miR-153-3p
- hsa-miR-4534
- hsa-miR-7114-5p
- hsa-miR-7151-3p
- hsa-miR-4252

microRNA set: regulation of steroid biosynthetic process (GO:0050810)
